Organism: Homo sapiens
Source: Human Reference Atlas ASCT+B tables
Organ: trachea

Gene markers (10):
ACTA2, COL1A2, DCN, DES, HEY2, ITGA7, MFAP4, MYH11, NOTCH3, NTRK3

Protein markers (3):
ITGA7, NTRK3, ACTA2

Cell type: blood vessel smooth muscle cell, trachea
Located in: venous system smooth muscle; arterial system smooth muscle
